# TYRP1

Organism: Homo sapiens
Source: miEAA, miRTarBase mature

microRNAs (30):
hsa-miR-4280 hsa-miR-506-3p hsa-miR-5692b hsa-miR-7162-5p hsa-miR-302b-5p hsa-miR-4668-3p hsa-miR-302d-5p hsa-miR-1183 hsa-miR-3161 hsa-miR-4432 hsa-miR-4477b hsa-miR-155-5p hsa-miR-124-3p hsa-miR-599 hsa-miR-4753-5p hsa-miR-5692c hsa-miR-8087 hsa-miR-6881-3p hsa-miR-6780a-3p hsa-miR-7975 hsa-miR-889-3p hsa-miR-2054 hsa-miR-7856-5p hsa-miR-3163 hsa-miR-499a-5p
hsa-miR-516a-3p hsa-miR-382-3p hsa-miR-7111-3p hsa-miR-516b-3p hsa-miR-2115-5p
